Organism: Homo sapiens
Source: ChEA3 tissue library, urinary
Content: genes co-expressed with the factor in samples of this tissue

Co-expressed genes (300):
PDCD10, RAB28, SNX25P1, GORAB, ERICH2, EIF1AXP1, METTL18, GTF2E1, RPL7P14, CEBPZ, TIGD4, RP11-52I18.1, RAC1P2, ZBTB49, RP5-864K19.6, HMGB1P3, ZFP69B, BCAS2P2, RP11-512F24.1, AC007016.3, MTND1P16, RGPD3, RP11-296O14.2, RPL23AP18, CNBP,
PNPT1P1, PHOSPHO2, ASTE1, FTH1P20, AC007256.5, FTH1P3, HESX1, MED28P3, FAM133DP, RP11-134F2.8, RAB6C, RP11-430L17.1, RP11-50D9.4, NLRP11, RP11-551G24.2, RP11-275F13.3, AC016577.1, RPL7P16, AC066615.1, KCTD8, GCA, TRIM60P14, RP11-365D23.4, RP11-312B8.2, RPL23AP36,
FMO6P, HNRNPA3P12, NPM1P39, CDC42P6, RP11-163G10.2, TLCD4-RWDD3, RP11-173A6.2, RP11-366M4.11, AC009302.2, RP11-731J8.1, RP11-739N20.3, PRSS44P, NSRP1P1, RP11-420C9.1, RPL23AP17, RP11-386I14.3, ADSS2, API5P2, RP11-390G14.1, RPL21P40, NPM1P41, RP4-700A9.1, ATP1B1P1, KLHL2P1, DUTP1,
TMED11P, MTND5P25, TAF13, TAFA1, GDI2P2, ELOCP19, AC108868.3, NDUFB4P1, AURKAP1, RP4-635A23.4, TEC, RP11-157F20.1, RP11-453E17.4, ZNF501, TPM3P7, AC019097.7, RP11-334A14.2, AC021106.1, CALM2, MTND5P16, NAP1L4P1, AC097721.1, RP11-142L1.3, RP11-392O18.2, HNRNPKP4,
RP1-206D15.5, MTND2P23, RP4-657E11.10, CDC73, SETP10, HNRNPDLP2, CBX5P1, SERBP1P5, PPP1R1C, ARL4AP2, WDR82P1, HSPE1P13, ENPP7P10, RP11-343H5.4, PSMD8P1, LYG2, LAMTOR5P1, CWC22, HSPA8P19, RP11-203F10.6, COQ2, MTND2P14, HSPE1P19, RP11-341N2.5, RP11-775J23.2,
ANAPC10, HNRNPA1P66, HTR5BP, AC140076.1, TBCAP3, RP11-588L15.1, HNRNPA1L3, GTF2A1L, RP11-568K15.2, HMGN1P8, RP11-529H22.1, WDR53, RP11-580P21.1, RAB1A, MTATP8P1, VPS26AP1, RP11-481N16.1, UBE2V1P2, ZC3H15, EMBP1, GMCL1P2, AGGF1P3, GAPDHP27, RP11-553P9.1, LRRIQ3,
RPL23AP30, ZNF860, DYNC1LI1, RP11-360D2.2, RP11-20O24.4, PABPC1P7, RP11-537I16.2, SETP12, CALR4P, COPS8P2, NPM1P23, FAM204BP, YBX1P3, MTAPP2, GAPDHP39, SOHLH2, GAPDHP33, HSPA8P18, BANF1P4, MTCO1P46, RP11-55C6.1, VPS26BP1, HSP90AA5P, MTND4P23, TMPRSS11CP,
CTA-253N17.1, RP11-378J18.6, ATP6V1E2, AC074367.1, RP11-206F17.2, RP11-311B14.1, RP11-537E18.1, AC018892.3, RP11-562I5.1, AC068724.1, RP4-631H13.6, RP11-231E6.3, RP11-382D8.3, ATP6V0E1P2, GAPDHP49, RP11-359I18.1, PPP1R8P1, RP11-690I21.1, RBM45, RP11-472F19.1, TXNP6, RP11-384A12.1, DPRXP1, RP11-478C1.8, RPL21P23,
RP11-568G11.4, AC006335.11, AC008074.5, G3BP2, RP11-641C17.2, ATF2, MORF4L1P1, THOC7, AC012065.5, RP11-488L18.6, CETN4P, MMADHC, SCB-64M4.1, RP11-1008M1.1, RPL17P17, METTL5, CIMIP6, LEKR1, ARPC3P2, RP11-341G5.2, CPO, RPL21P32, RP5-837O21.2, AC006994.3, RP11-592P9.3,
RPL23AP40, FXR1, GAPDHP32, FCF1P2, MTND3P10, RPL31P20, AC019070.1, MTATP6P22, CIR1P2, RP11-629F19.1, EEF1B2P7, RP11-177C12.4, RPS24P8, RP11-218C23.1, AC090960.1, RP11-134N8.2, PTTG2, RP11-603J24.9, AC018463.4, ANXA2P1, CH17-13I23.1, FCF1P7, RP11-182I10.1, PTPN2P1, NPM1P29,
ZBBX, SNX5P1, NDUFAF4P4, RP11-457K10.2, HSPE1P25, MAP10, RP11-548K12.1, RP11-272L13.4, TPM4P1, RNF2, MRPS18AP1, OSGEPL1, LRRC39, AC108938.3, AK2P2, MTND1P34, RGPD4, RP11-293K19.1, MTND4P11, TRIM42, RPS3AP12, RPL23AP32, AL356289.1, RPS26P15, PDC,
AC104304.4, SULT1C3, MIX23, AC006994.1, ZEB2P1, AC005042.2, AC006427.2, RP11-545A16.3, OSBPL11, SPATA2P1, HNRNPA1P39, RPL36AP15, RP11-262D11.2, RP11-225N10.3, RP11-4K3__A.3, RPSAP16, DNAJC19P5, EEF1B2P8, CEP15, TMSB4XP1, MIX23P3, HSD3BP3, EIF2S2P5, PABPC1P1, CADM2

Transcription factor: ZNF670 (zinc finger protein 670)
